Compound: FRUQUINTINIB
Species: Homo sapiens
Database: DGIdb

Targets (4):
- FLT1 (fms related receptor tyrosine kinase 1): inhibitor; ChEMBL, GuideToPharmacology, TTD, TdgClinicalTrial
- FLT4 (fms related receptor tyrosine kinase 4): inhibitor; ChEMBL, GuideToPharmacology, TTD, TdgClinicalTrial
- KDR (kinase insert domain receptor): inhibitor; ChEMBL, GuideToPharmacology, TTD, TdgClinicalTrial
- KRAS (KRas proto-oncogene, GTPase): PharmGKB
